Relations of Homo sapiens RANBP6 in curated interaction databases, through Pathway Commons

RANBP6 interacts with ANLN (BioGRID) [PMID 33961781]; ARMCX3 (IntAct/BioGRID) [PMID 28514442, 33961781, 35271311]; ATG16L1 (BioGRID) [PMID 37689310]; ATP2B3 (IntAct/BioGRID) [PMID 28514442, 33961781]; ATP9A (IntAct/BioGRID) [PMID 28514442, 33961781]; AVPI1 (BioGRID) [PMID 33961781]; BRD9 (BioGRID) [PMID 30554943]; C3orf33 (IntAct/BioGRID) [PMID 28514442, 33961781]; CA14 (IntAct/BioGRID) [PMID 26186194, 28514442, 33961781]; CCDC59 (IntAct/BioGRID) [PMID 28514442, 33961781]; CD70 (IntAct/BioGRID) [PMID 28514442, 33961781]; CFTR (IntAct) [PMID 26618866]; CHRM3 (BioGRID) [PMID 33961781]; CLEC16A (BioGRID) [PMID 36538041]; CLTC (BioGRID) [PMID 26344197]; COL1A1 (BioGRID) [PMID 33961781]; COMTD1 (BioGRID) [PMID 33961781]; COPB1 (BioGRID) [PMID 26344197]; DAAM1 (IntAct/BioGRID) [PMID 28514442, 33961781]; DHRS13 (IntAct/BioGRID) [PMID 28514442, 33961781]; DIABLO (BioGRID) [PMID 32877691]; DNAJC19 (IntAct/BioGRID) [PMID 28514442, 33961781]; DPYSL2 (BioGRID) [PMID 22863883]; EFNB1 (BioGRID) [PMID 33961781]; EXD2 (BioGRID) [PMID 32877691].
RANBP6 interacts with EXOG (IntAct/BioGRID) [PMID 28514442, 33961781]; FBL (IntAct/BioGRID) [PMID 26186194, 28514442, 33961781]; FGF11 (BioGRID) [PMID 28027390]; FIS1 (BioGRID) [PMID 32877691]; GABARAP (IntAct) [PMID 20562859]; GABARAPL1 (IntAct) [PMID 20562859]; GABARAPL2 (IntAct) [PMID 20562859]; GMPPB (BioGRID) [PMID 22863883]; GNAS (BioGRID) [PMID 33961781]; GNL2 (IntAct/BioGRID) [PMID 28514442]; GPR17 (BioGRID) [PMID 33961781]; GYPB (IntAct/BioGRID) [PMID 28514442, 33961781]; HSPA4 (BioGRID) [PMID 22863883]; HTR6 (BioGRID) [PMID 23027611]; IKBIP (BioGRID) [PMID 33961781]; IPO5 (BioGRID) [PMID 33961781]; JMJD6 (BioGRID) [PMID 22863883]; KARS1 (BioGRID) [PMID 22863883]; KCTD12 (BioGRID) [PMID 22863883]; KPNA6 (BioGRID) [PMID 26344197]; KPNB1 (BioGRID) [PMID 26344197]; LMBR1L (BioGRID) [PMID 31073040]; LNPK (IntAct/BioGRID) [PMID 28514442]; LRRC17 (BioGRID) [PMID 33961781]; MAN1B1 (IntAct/BioGRID) [PMID 28514442, 33961781].
RANBP6 interacts with MCL1 (IntAct/BioGRID) [PMID 28514442, 33961781]; MCM7 (BioGRID) [PMID 26344197]; METTL14 (BioGRID) [PMID 36597993]; MICU1 (IntAct/BioGRID) [PMID 28514442]; MICU2 (IntAct/BioGRID) [PMID 28514442, 33961781]; MRPL34 (IntAct/BioGRID) [PMID 28514442, 33961781]; MRPL35 (IntAct/BioGRID) [PMID 28514442, 33961781]; MUL1 (IntAct/BioGRID) [PMID 28514442, 33961781]; NME2 (IntAct) [PMID 17353931]; NOL9 (IntAct/BioGRID) [PMID 28514442, 33961781]; NPM1 (BioGRID) [PMID 23402259]; NTRK1 (BioGRID) [PMID 25921289]; PACC1 (IntAct/BioGRID) [PMID 28514442, 33961781]; PAM16 (IntAct/BioGRID) [PMID 28514442, 33961781]; PARP1 (BioGRID) [PMID 34079125]; PDE3A (BioGRID) [PMID 22863883]; PDRG1 (BioGRID) [PMID 35271311]; PEX5 (BioGRID) [PMID 22863883]; PLEKHA4 (BioGRID) [PMID 31091453]; PNKD (IntAct/BioGRID) [PMID 26186194, 28514442]; POMGNT1 (IntAct/BioGRID) [PMID 28514442, 33961781]; PRKCSH (BioGRID) [PMID 22863883]; PRM2 (BioGRID) [PMID 33961781]; PTGES2 (IntAct/BioGRID) [PMID 28514442]; PTPN7 (BioGRID) [PMID 28675297].
RANBP6 interacts with PTPRN (BioGRID) [PMID 27432908]; RAB11A (BioGRID) [PMID 34079125]; RAN (BioGRID) [PMID 26344197]; RARA (BioGRID) [PMID 23402259]; RECQL4 (BioGRID) [PMID 29229926, 34921745]; RHOT2 (BioGRID) [PMID 32877691]; RPL13 (IntAct/BioGRID) [PMID 26186194, 28514442, 33961781]; RPL27A (BioGRID) [PMID 33961781]; RPL35 (BioGRID) [PMID 33961781]; RPL37 (BioGRID) [PMID 33961781]; RPS6KA2 (BioGRID) [PMID 31678930]; SEC61B (BioGRID) [PMID 34079125]; SIGLECL1 (IntAct/BioGRID) [PMID 28514442, 33961781]; SLC25A17 (IntAct/BioGRID) [PMID 28514442, 33961781]; SLC27A2 (IntAct/BioGRID) [PMID 28514442, 33961781]; SMAD2 (IntAct/BioGRID) [PMID 15231748]; SMIM8 (IntAct/BioGRID) [PMID 28514442, 33961781]; STEAP3 (IntAct/BioGRID) [PMID 28514442, 33961781]; TACSTD2 (BioGRID) [PMID 33961781]; TGOLN2 (BioGRID) [PMID 35696571]; TMEM186 (IntAct/BioGRID) [PMID 28514442, 33961781]; TMEM9 (BioGRID) [PMID 33961781]; TNFSF13B (IntAct/BioGRID) [PMID 26186194, 28514442, 30833792, 33961781]; TNPO1 (BioGRID) [PMID 26344197]; TRIM67 (BioGRID) [PMID 36215168].
RANBP6 interacts with TVP23C (IntAct/BioGRID) [PMID 28514442, 33961781]; TYW1B (IntAct/BioGRID) [PMID 28514442, 33961781]; UBXN7 (BioGRID) [PMID 26389662]; VSIG1 (IntAct/BioGRID) [PMID 28514442, 33961781]; YME1L1 (BioGRID) [PMID 33961781]; ZFPL1 (IntAct/BioGRID) [PMID 28514442, 33961781].